Set: spliceosomal snRNP assembly (GO:0000387)
Species: Saccharomyces cerevisiae
Database: YeastEnrichr library GO Biological Process 2018
Set type: genes annotated to a Gene Ontology biological process

Genes (15):
NAB6, ECM2, AAR2, PRP8, SMD2, LSM4, SMD3, SNU114, CWC2, PRP31, SME1, PRP24, SMD1, PRP6, MRN1
